# PD148709

Organism: Homo sapiens
Source: Probes & Drugs

Targets (8):
- TMEM201 (transmembrane protein 201): biochemical pActivity 4.2
- ALDH1A1 (aldehyde dehydrogenase 1 family member A1): biochemical pActivity 4.9
- NPC1 (NPC intracellular cholesterol transporter 1): biochemical pActivity 5.55
- PHKA2 (phosphorylase kinase regulatory subunit alpha 2): biochemical pActivity 4.55
- MAPT (microtubule associated protein tau): biochemical pActivity 4.7
- RAB9A (RAB9A, member RAS oncogene family): biochemical pActivity 5.65
- SMN1 (survival of motor neuron 1, telomeric): biochemical pActivity 4.9
- AHR (aryl hydrocarbon receptor): cellular pActivity 5.91
